GO term: cellular response to oleic acid
Species: Saccharomyces cerevisiae S288C
Database: Gene Ontology annotations
Description: Any process that results in a change in state or activity of a cell (in terms of movement, secretion, enzyme production, gene expression, etc.) as a result of an oleic acid stimulus.
Identifier: GO:0071400
Synonyms: cellular response to oleate
Parent terms: is a response to oleic acid; is a cellular response to fatty acid
Aspect: biological process
Evidence codes: IDA direct assay; IMP mutant phenotype

Genes annotated directly (6):
- OAF1 (oleate-activated transcription factor OAF1): involved in, IDA PMID:10428786; IMP PMID:10428786; IMP PMID:8972187; IDA PMID:9288897; 1 more
- PIP2 (oleate-activated transcription factor PIP2): involved in, IDA PMID:10428786; IMP PMID:10428786; IMP PMID:8972187; IDA PMID:9288897; 1 more
- RTG1 (Rtg1p): involved in, IMP PMID:12393187
- RTG3 (Rtg3p): involved in, IMP PMID:12069115; IMP PMID:12393187
- CST6 (Cst6p): involved in, IMP PMID:20395639
- OAF3 (Oaf3p): involved in, IMP PMID:17551510
